# Pemphigus

Organism: Homo sapiens
Source: Harmonizome dataset DisGeNET Gene-Disease Associations
Set type: disease
Association: gene-disease associations curated from genetic association studies
Measurement: genetic association by data aggregation from genome-wide association and other genetic association studies

Genes (62):
- ABCB1 (ATP binding cassette subfamily B member 1)
- ACE (angiotensin I converting enzyme)
- AGT (angiotensinogen)
- AHSA1 (activator of HSP90 ATPase activity 1)
- AIMP2 (aminoacyl tRNA synthetase complex interacting multifunctional protein 2)
- C3 (complement C3)
- CD207 (CD207 molecule)
- CD86 (CD86 molecule)
- CHRM1 (cholinergic receptor muscarinic 1)
- CHRNA7 (cholinergic receptor nicotinic alpha 7 subunit)
- COL17A1 (collagen type XVII alpha 1 chain)
- CRK (CRK proto-oncogene, adaptor protein)
- CTLA4 (cytotoxic T-lymphocyte associated protein 4)
- CTTN (cortactin)
- CXCL8 (C-X-C motif chemokine ligand 8)
- DSC1 (desmocollin 1)
- DSC2 (desmocollin 2)
- DSC3 (desmocollin 3)
- DSG1 (desmoglein 1)
- DSG3 (desmoglein 3)
- DSG4 (desmoglein 4)
- DSP (desmoplakin)
- EPHB2 (EPH receptor B2)
- FCN2 (ficolin 2)
- GRAP2 (GRB2 related adaptor protein 2)
- HLA-A (major histocompatibility complex, class I, A)
- HLA-C (major histocompatibility complex, class I, C)
- HLA-DPB1 (major histocompatibility complex, class II, DP beta 1)
- HLA-DQA1 (major histocompatibility complex, class II, DQ alpha 1)
- HLA-DQB1 (major histocompatibility complex, class II, DQ beta 1)
- HLA-DRB1 (major histocompatibility complex, class II, DR beta 1)
- HLA-G (major histocompatibility complex, class I, G)
- ICOS (inducible T cell costimulator)
- IL10 (interleukin 10)
- IL2 (interleukin 2)
- IL4 (interleukin 4)
- IL5 (interleukin 5)
- IL6 (interleukin 6)
- KIR3DL2 (killer cell immunoglobulin like receptor, three Ig domains and long cytoplasmic tail 2)
- KLRG1 (killer cell lectin like receptor G1)
- KRT20 (keratin 20)
- LAIR2 (leukocyte associated immunoglobulin like receptor 2)
- MAPK1 (mitogen-activated protein kinase 1)
- MAPK14 (mitogen-activated protein kinase 14)
- MBL2 (mannose binding lectin 2)
- MMP9 (matrix metallopeptidase 9)
- MS4A1 (membrane spanning 4-domains A1)
- POLDIP2 (DNA polymerase delta interacting protein 2)
- PRKCA (protein kinase C alpha)
- PRKCB (protein kinase C beta)
- PRPF6 (pre-mRNA processing factor 6)
- PRRT2 (proline rich transmembrane protein 2)
- RBM45 (RNA binding motif protein 45)
- RNF114 (ring finger protein 114)
- RNF19A (ring finger protein 19A, RBR E3 ubiquitin protein ligase)
- SPP1 (secreted phosphoprotein 1)
- ST18 (ST18 C2H2C-type zinc finger transcription factor)
- TAP2 (transporter 2, ATP binding cassette subfamily B member)
- TGFB1 (transforming growth factor beta 1)
- TNF (tumor necrosis factor)
- TNFRSF1A (TNF receptor superfamily member 1A)
- WDR11 (WD repeat domain 11)

Link: https://www.disgenet.org/browser/0/1/0/C0030807
